GO term: NADH dehydrogenase activity
Species: Canis lupus familiaris
Database: Gene Ontology annotations
Description: Catalysis of the reaction: NADH + H+ + acceptor = NAD+ + reduced acceptor.
Identifier: GO:0003954
Parent terms: is a oxidoreductase activity, acting on NAD(P)H
Child terms with annotated genes: NADH dehydrogenase (ubiquinone) activity (17); NADH dehydrogenase (quinone) (non-electrogenic) activity (1)
Aspect: molecular function
Evidence codes: IBA biological aspect of ancestor; IEA electronic annotation

Genes annotated directly (2):
- NDUFS2 (NADH:ubiquinone oxidoreductase core subunit S2): contributes to, IEA
- NDUFS7 (NADH:ubiquinone oxidoreductase core subunit S7): contributes to, IEA

Genes annotated directly: contributes to, IBA | enables, IEA (5):
- A0A8I3NVJ4
- ND1 (NADH dehydrogenase subunit 1)
- ND4 (NADH dehydrogenase subunit 4)
- NDUFV2 (NADH:ubiquinone oxidoreductase core subunit V2)
- NDUFS8 (NADH:ubiquinone oxidoreductase core subunit S8)

Genes annotated directly: enables, IEA (5):
- NDUFA9 (NADH:ubiquinone oxidoreductase subunit A9)
- ENOX1 (ecto-NOX disulfide-thiol exchanger 1)
- A0A8I3NNC7
- A0A8I3PE35
- ND5 (NADH dehydrogenase subunit 5)

Further genes annotated to more specific terms (10):
- ND2 (NADH dehydrogenase subunit 2)
- ND3 (NADH dehydrogenase subunit 3)
- ND4L (NADH dehydrogenase subunit 4L)
- ND6 (NADH dehydrogenase subunit 6)
- NDUFA10 (NADH:ubiquinone oxidoreductase subunit A10)
- NDUFB7 (NADH:ubiquinone oxidoreductase subunit B7)
- NDUFS1 (NADH:ubiquinone oxidoreductase core subunit S1)
- NDUFS3 (NADH:ubiquinone oxidoreductase core subunit S3)
- NDUFV1 (NADH:ubiquinone oxidoreductase core subunit V1)
- NQO1 (NAD(P)H quinone dehydrogenase 1)
